Organism: Homo sapiens
Source: DSigDB
Evidence: text mining of abstracts

Genes named with it (54):
- PRDX2 (peroxiredoxin 2): PMID 20573989, 22639893, 21441943, 22240250, 21329754, 23007238
- CALCA (calcitonin related polypeptide alpha): PMID 21237252, 22370705, 21683385, 20442136, 23054174, 21347406
- DDR2 (discoidin domain receptor tyrosine kinase 2): PMID 20496830, 20555254, 22697296, 23766543, 20643200, 21545610
- CSF2RA (colony stimulating factor 2 receptor subunit alpha): PMID 21351110, 20952611, 19671068, 19959998, 23374844, 21683385
- CYREN (cell cycle regulator of NHEJ): PMID 21344533, 20646270, 21861267, 23441756, 22551361
- SGSM3 (small G protein signaling modulator 3): PMID 23134959, 20155933, 23811029, 23242454, 22178337, 22989320
- OPTN (optineurin): PMID 19926736, 22141591, 20954707, 21665296, 24522860, 22146060
- TYRP1 (tyrosinase related protein 1): PMID 21539592, 22836762, 20659296, 20144691, 20442136
- CFB (complement factor B): PMID 20167677, 23667748, 24925876, 23600435, 20229761, 24033557
- PALLD (palladin, cytoskeletal associated protein): PMID 20422827, 23700950, 22614519, 21185679, 19963204, 20919798
- GCG (glucagon): PMID 24826345, 24713415, 23748904, 20723072, 23663526, 23411584
- PAGR1 (PAXIP1 associated glutamate rich protein 1): PMID 20085791, 21174779, 20951788, 23339174, 22209991
- CYP2C8 (cytochrome P450 family 2 subfamily C member 8): PMID 24089073, 24089073, 24089073, 22830437, 21236328
- AGT (angiotensinogen): PMID 21818582, 23019939, 22717634, 24374079, 24145131, 23170805
- REG3A (regenerating family member 3 alpha): PMID 23873564, 22776445, 20615399, 20615399, 20929049, 21147991
- ADCY8 (adenylate cyclase 8): PMID 22771693, 21039419, 22828639, 21676931, 21718784, 24185041
- VEGFA (vascular endothelial growth factor A): PMID 20659485, 24303117, 24241347, 22364495, 23460876, 23460876
- SLC25A20 (solute carrier family 25 member 20): PMID 23785506, 21040854, 20445738, 23747570, 22521836, 21557951
- INS (insulin): PMID 24713415, 23411584, 20829499, 21754922, 24732778, 22821853
- CYSLTR2 (cysteinyl leukotriene receptor 2): PMID 20155933, 22228652, 23761628, 22999921, 23348107, 22146060
- PLXNA3 (plexin A3): PMID 21034862, 21424388, 22187197, 19687013, 22049277, 22547193
- NONO (non-POU domain containing octamer binding): PMID 20542473, 22170413, 21533254, 24185041, 21870511, 24874709
- PRRT2 (proline rich transmembrane protein 2): PMID 24699670, 21441943, 23988164, 22940282, 21329754, 21421880
- VIP (vasoactive intestinal peptide): PMID 21793861, 24199580, 21746785, 21576131, 20035804, 20951788
- P2RY2 (purinergic receptor P2Y2): PMID 21167839, 23430377, 21545610, 20051484, 21421880, 20452470
- POMC (proopiomelanocortin): PMID 20476575, 20476575, 21277851, 20149111, 24138845
- ROCK1 (Rho associated coiled-coil containing protein kinase 1): PMID 24122009, 23374844, 23227858, 23292809, 23613531, 21273532
- AATF (apoptosis antagonizing transcription factor): PMID 20097246, 20097246, 23971118, 23351847, 21976816, 21676238
- SLC6A3 (solute carrier family 6 member 3): PMID 21557951, 20693290, 21861049, 22944105, 20615399, 22746383
- IL6 (interleukin 6): PMID 20951788, 19646819, 19646819, 20805763, 21277967, 22910223
- PTGS1 (prostaglandin-endoperoxide synthase 1): PMID 22207576, 20074562, 22611307, 20658543, 20488253, 22449386
- SERPINA6 (serpin family A member 6): PMID 21478291, 23810074, 18403171, 20398048, 22271567
- BCL2 (BCL2 apoptosis regulator): PMID 24342326, 24654541, 20963497, 20963497, 21840330
- RHO (rhodopsin): PMID 21403852, 23084238, 19643962, 21344533, 23292524, 20543478
- BDNF-AS (BDNF antisense RNA): PMID 20117144, 24138845, 21147991, 21147991, 21147991
- ACOX2 (acyl-CoA oxidase 2): PMID 22452333, 23600391, 23139604, 24634596, 24468189
- CASP3 (caspase 3): PMID 22546652, 22523227, 24342326, 21971501, 23407103, 22513175
- GHSR (growth hormone secretagogue receptor): PMID 20497419, 20497419, 23454175, 19840269, 19840269, 22776445
- MYLK (myosin light chain kinase): PMID 24122009, 23600391, 20221277, 22890701, 24658813, 24468189
- ARSA (arylsulfatase A): PMID 20573632, 22081176, 20467879, 21730925, 23265035, 23983593
- ISYNA1 (inositol-3-phosphate synthase 1): PMID 24188929, 20879001, 20074562, 22359652, 22449386, 22449386
- ACHE (acetylcholinesterase (Yt blood group)): PMID 22860999, 22435850, 20532844, 20888357, 20807085, 19830505
- TNF (tumor necrosis factor): PMID 22003323, 19646819, 20805763, 20857413, 23383451, 23383451
- VTRNA1-1 (vault RNA 1-1): PMID 20807439, 23441756, 23892797, 23892797, 20659296, 22320181
- COX8C (cytochrome c oxidase subunit 8C): PMID 21143437, 19744562, 20658543, 21718311, 23880329
- MAPK3 (mitogen-activated protein kinase 3): PMID 21880827, 22272263, 23988164, 24522860, 20638369, 20638369
- ATP8A2 (ATPase phospholipid transporting 8A2): PMID 21070581, 24381503, 22370867, 21167839, 22632463, 22994938
- EFS (embryonal Fyn-associated substrate): PMID 23667750, 20879001, 21235727, 19671068, 19840269, 21139351
- EPHB2 (EPH receptor B2): PMID 21235589, 21718784, 24365239, 21971501, 23628881, 24678619
- HTR4 (5-hydroxytryptamine receptor 4): PMID 23511063, 23511063, 24513135, 20621089, 22944105, 21997518
- SH2D3C (SH2 domain containing 3C): PMID 21746785, 22521836, 21542057, 20338223, 21676931, 20522637
- CCK (cholecystokinin): PMID 21369495, 23873564, 19298333, 20852067, 22796317, 23781841
- PPT1 (palmitoyl-protein thioesterase 1): PMID 24308179, 23271698, 20876203, 21441943, 21441943, 22994938
- MLN (motilin): PMID 20686171, 24308179, 21174779, 23454175, 23201066, 22029733

Compound: ATROPINE
